# MAP kinase kinase kinase activity

Organism: Xenopus laevis
Source: Gene Ontology annotations
Aspect: molecular function
Evidence codes: IDA direct assay; IEA electronic annotation

Catalysis of the phosphorylation and activation of a MAP kinase kinase; each MAP kinase kinase can be phosphorylated by any of several MAP kinase kinase kinases.

Genes annotated directly (1):
- mos.L (MOS proto-oncogene, serine/threonine kinase L homeolog): enables, IDA PMID:8224161

Genes annotated directly: enables, IEA (18):
- map3k1.L (mitogen-activated protein kinase kinase kinase 1 L homeolog)
- map3k1.S (mitogen-activated protein kinase kinase kinase 1 S homeolog)
- map3k10.L (mitogen-activated protein kinase kinase kinase 10 L homeolog)
- map3k12.L (mitogen-activated protein kinase kinase kinase 12 L homeolog)
- map3k12.S (mitogen-activated protein kinase kinase kinase 12 S homeolog)
- map3k13.L (mitogen-activated protein kinase kinase kinase 13 L homeolog)
- map3k13.S (mitogen-activated protein kinase kinase kinase 13 S homeolog)
- map3k14.L (mitogen-activated protein kinase kinase kinase 14 L homeolog)
- map3k14.S (mitogen-activated protein kinase kinase kinase 14 S homeolog)
- map3k15.L (mitogen-activated protein kinase kinase kinase 15 L homeolog)
- map3k20.L (mitogen-activated protein kinase kinase kinase 20 L homeolog)
- map3k22.L (mitogen-activated protein kinase kinase kinase 22 L homeolog)
- map3k7.L (mitogen-activated protein kinase kinase kinase 7 L homeolog)
- map3k7.S (mitogen-activated protein kinase kinase kinase 7 S homeolog)
- map3k8.L (mitogen-activated protein kinase kinase kinase 8 L homeolog)
- map3k8.S (mitogen-activated protein kinase kinase kinase 8 S homeolog)
- map3k9.L (mitogen-activated protein kinase kinase kinase 9 L homeolog)
- map3k9.S (mitogen-activated protein kinase kinase kinase 9 S homeolog)

Identifier: GO:0004709
Synonyms: MAPK/ERK kinase kinase activity; MEKK activity
Parent terms: is a protein serine/threonine kinase activity
Child terms with annotated genes: JUN kinase kinase kinase activity (1)
